Disease: mitochondrial complex IV deficiency nuclear type 12
Species: Mus musculus
Database: Alliance of Genome Resources disease annotations
Description: A COX deficiency, benign infantile mitochondrial myopathy that has material basis in homozygous mutation in the PET100 gene on chromosome 19p13.2.
Identifier: DOID:0070498
Synonyms: MC4DN12; PET100-RELATED CONDITION
Parent terms: is a autosomal recessive disease; is a COX deficiency, benign infantile mitochondrial myopathy
Evidence codes: IEA electronic annotation

Associated genes (1):
- Pet100 (PET100 homolog): implicated via orthology, IEA based on PET100 (Hsa)
